Organism: Homo sapiens
Source: Enrichr library DisGeNET
Set type: genes associated with a disease
Resource: https://www.disgenet.org

Genes (24):
- GFAP (glial fibrillary acidic protein)
- STRADA (STE20 related adaptor alpha)
- CHMP2B (charged multivesicular body protein 2B)
- TNR (tenascin R)
- POLG (DNA polymerase gamma, catalytic subunit)
- ITGA2 (integrin subunit alpha 2)
- LAMA2 (laminin subunit alpha 2)
- TSC1 (TSC complex subunit 1)
- FGF2 (fibroblast growth factor 2)
- ITGA5 (integrin subunit alpha 5)
- TSC2 (TSC complex subunit 2)
- ITGA4 (integrin subunit alpha 4)
- PRNP (prion protein (Kanno blood group))
- ITGB1 (integrin subunit beta 1)
- ITGB3 (integrin subunit beta 3)
- GRM8 (glutamate metabotropic receptor 8)
- MAPK3 (mitogen-activated protein kinase 3)
- KCNK3 (potassium two pore domain channel subfamily K member 3)
- ITGB4 (integrin subunit beta 4)
- MTOR (mechanistic target of rapamycin kinase)
- TNFRSF21 (TNF receptor superfamily member 21)
- MAPK1 (mitogen-activated protein kinase 1)
- BDNF (brain derived neurotrophic factor)
- ITGA1 (integrin subunit alpha 1)

Gene list: Astrocytosis
